Pathway: superoxide radicals degradation
Species: Homo sapiens
Database: HumanCyc, ConsensusPathDB

Genes (11):
- CAT (catalase)
- GPX1 (glutathione peroxidase 1)
- GPX2 (glutathione peroxidase 2)
- GPX3 (glutathione peroxidase 3)
- GPX5 (glutathione peroxidase 5)
- GPX6 (glutathione peroxidase 6)
- GPX7 (glutathione peroxidase 7)
- GPX8 (glutathione peroxidase 8 (putative))
- SOD1 (superoxide dismutase 1)
- SOD2 (superoxide dismutase 2)
- SOD3 (superoxide dismutase 3)
